Hepatitis B virus duck/DHBV-16: curated Gene Ontology annotations
Source: UniProt-GOA
Evidence codes: IDA direct assay; ISS sequence or structural similarity

host cell cytoplasm (cellular component, GO:0030430)
- C (Capsid protein): located in, ISS

reverse transcription (biological process, GO:0001171)
- P (Protein P): involved in, IDA PMID:8709240

RNA-DNA hybrid ribonuclease activity (molecular function, GO:0004523)
- P: enables, IDA PMID:8709240

RNA-directed DNA polymerase activity (molecular function, GO:0003964)
- P: enables, IDA PMID:8709240
